mitochondrial seryl-tRNA aminoacylation
Drosophila melanogaster, Gene Ontology annotations

The process of coupling serine to seryl-tRNA in a mitochondrion, catalyzed by seryl-tRNA synthetase. In tRNA aminoacylation, the amino acid is first activated by linkage to AMP and then transferred to either the 2'- or the 3'-hydroxyl group of the 3'-adenosine residue of the tRNA.

Identifier: GO:0070158
Parent terms: is a seryl-tRNA aminoacylation; is a tRNA aminoacylation for mitochondrial protein translation
Aspect: biological process
Evidence codes: IBA biological aspect of ancestor; IDA direct assay; IMP mutant phenotype; IPI physical interaction

Genes annotated directly (2):
- SerRS-m (Seryl-tRNA synthetase, mitochondrial): involved in, IMP PMID:23677612; IPI with SerRS-m PMID:30943413; IBA
- Slimp (Seryl-tRNA synthetase-like insect mitochondrial protein): involved in, IDA PMID:30943413
